Gene list: TG(20:0/20:4(5Z,8Z,11Z,14Z)/18:3(9Z,12Z,15Z))
Species: Homo sapiens
Database: Harmonizome dataset HMDB Metabolites of Enzymes
Link: http://www.hmdb.ca/metabolites/HMDB45990
Set type: metabolite
Association: protein-metabolite associations by manual literature curation
Measurement: association by literature curation

Genes (34):
APOA1 APOA4 APOA5 APOB APOC3 APOE CD36 CEL CES1 CETP CPT1A CPT1B CPT2 DGAT1 DGAT2 LIPA LIPC LIPE LIPF LIPG LPL MGLL MOGAT1 MOGAT2 MOGAT3
MTTP P4HB PLB1 PNLIP PNLIPRP1 PNLIPRP2 PNPLA3 PNPLA4 SLC27A1
